Interleukin-12 beta (IL12B)
Therapeutic Target Database, successful target

Gene: IL12B
Synonyms: NKSF2; NK cell stimulatory factor chain 2; Interleukin12 subunit beta; Interleukin-12 subunit beta; IL12 subunit p40; IL-12B; IL-12 subunit p40; Cytotoxic lymphocyte maturation factor 40 kDa subunit; CLMF p40
Class: Cytokine: interleukin
Function: Cytokine that can act as a growth factor for activated T and NK cells, enhance the lytic activity of NK/lymphokine-activated killer cells, and stimulate the production of IFN-gamma by resting PBMC.

Drugs by highest clinical status
Approved: Isoproterenol (modulator)
Phase 3: ABT-874 (modulator)
Phase 2: EGEN-001 (modulator); SFV IL-12 gene therapy (modulator)
Phase 1/2: Ad-IL-12 DNA therapeutic (modulator)
Phase 1: NHS-IL 12 (modulator); PF-07261271
